ZNF626 (zinc finger protein 626)
Homo sapiens, ChEA3 tissue library, osteoblast

Content: genes co-expressed with the factor in samples of this tissue

Co-expressed genes (300):
LYPLAL1 ZNF790 ZNF563 SPATA7 ZNF277 DNAJC24 DNAI4 DNAH14 AMN1 RP11-507M3.1 BROX ZNF426 ANKAR CCDC91 PIAS2 AP002962.1 DRC9 BTBD9 ACSM2B RAB22A INTS6 SPATA17 PTPN4 KRABD5 TMEM41B
PPP1R2 AGO3 DENND4A ACAP1 SPAG16 TEX9 PEX13 RP11-697N18.1 FBXL20 TAS2R18P SLC25A51 RP11-437B10.1 EPC1 PPP1R26P1 PLEKHA3 THAP6 EFCAB6 PATE2 AGGF1 ZNF91 C6orf163 FBXO25 ZNF264 CYP20A1 BMP2KL
ZFP14 ITPRID1 RP11-8L18.2 SCAI RP4-597J3.1 TCAIM LZTFL1 RP11-160A9.3 TPRG1 ZNF493 H2BC7 SDCCAG8 RP11-709A23.2 CCDC66 B4GALNT2 LRIG2 MPV17L LIN7C EFCAB5 CLN5 SYCP3 TBC1D32 METTL15 ZCCHC7 GTPBP10
SENP5 H2AC8 PCMTD1 SNX13 H3C13 HSPA8P19 FGGY PTEN FBXL2 H4C1 SLC22A25 GDAP2 STRN3 SUGT1 SLC25A16 WASHC3 ZNF717 ARIH1 APLF ZNF844 RP11-123C21.3 CHIC1 ZNF814 MRPS30 RB1CC1
ZNF429 TRPS1 H3C10 ZNF557 RPS15AP6 RAB21 CCDC169 ZNF568 IRAK1BP1 CEP162 RP11-226E21.4 BSPRY PIGB RP11-551L14.4 H3C11 ZNF765 H3C2 H2AC11 SLC24A2 ZNF430 ZNF121 ZNF585A ZNF654 CREBRF LAMTOR3
UGT1A1 ZNF506 EML6 SLC2A3P4 ZNF280D AP004289.1 ZNF75A H3C7 ZNF652 BAZ2B TBL1XR1 BRWD1 ANGPTL3 ZNF254 SMAD2 ERGIC2 ZNF836 RAB33B TRAPPC3L TSPAN19 H2AC12 YIPF4 CTD-2554C21.2 MARVELD2 SPATA6L
RP11-330C7.3 TOR1AIP2 H2BC8 H2AC19 ZNF638 H4C3 CEP70 ZNF791 TTC39B H3C3 OR7E2P KTN1 RP11-33B1.1 LCLAT1 ZNF141 RP11-403I13.4 ATF2 SPCS1 GPR18 MPPED2 MRPS21P9 ZNF570 H3C1 KLHL24 UBE2W
CA1 H4C11 ZNF250 ZNF571 NRSN1 VCPIP1 RP3-472M2.2 ZNF625 BAG4 HECA RP11-157K17.5 PLA2G12A RP11-705C15.2 TOGARAM1 ANKRD36B SLC35F5 INMT ZNF780A TCP11L2 EXOSC6 LHFPL5 RGSL1 MRPL37P1 RSPH3 ZBTB25
PHF3 CCDC171 RO60 RP11-254B13.4 H2BC3 H4C16 DRAM2 SCG3 H4C6 H3C15 H3C14 PCNX2 RP11-749H20.3 H2AC6 ZBTB20 RP1-261D10.1 CTD-2540L5.9 BBIP1 TRIM23 H2BC17 H2BC15 TRMT11 H2AC13 B3GAT1 SAMTOR
ANKRD30BL FNTA NEK11 RP11-453N18.1 PEAK3 RP11-454F8.2 NAPG MAGI2 CIBAR1 ADAM32 GUSBP1 ATL3 H4C8 FBXL4 H1-4 Z97634.3 ZNF394 H1-3 RP11-24B13.2 ZNF268 IAPP ATM CTD-2370N5.3 ACSM5 ALDH6A1
ZNF226 ABHD18 ABCA13 RP11-578F21.1 METTL8 CATSPERT RGS9 LRP2BP DPYSL2 APOL4 POC1B RP11-1023L17.1 CYP46A1 RC3H1 OFD1P17 NEK10 MIER1 H1-2 SIGLEC8 ZNF708 FAM76A MLLT3 MKRN5P AC016549.1 TMEM106B
MAK BMS1P22 ANKRD20A19P HIPK3 H2BC4 PCCA METTL6 ZNF562 EID3 RAP2A ADGB RP1-34B20.21 H2AC17 SMIM8 ZNF451 TTC34 TPH2 RGS22 OR7E13P GLRA3 C16orf54 KANSL1L ZNF480 GIMAP2 ZNF487
